Organism: Rattus norvegicus
Source: Gene Ontology annotations
Aspect: molecular function
Evidence codes: IBA biological aspect of ancestor; IDA direct assay; ISO sequence orthology

Genes annotated directly (1):
- Adsl (adenylosuccinate lyase): enables, IDA PMID:3689310; IDA PMID:8887278; IBA; ISO

Shown not to apply (1):
- Adsl : enables, ISO

GO term: N6-(1,2-dicarboxyethyl)AMP AMP-lyase (fumarate-forming) activity
Catalysis of the reaction: N6-(1,2-dicarboxyethyl)AMP = fumarate + AMP.
Identifier: GO:0004018
Parent terms: is a amidine-lyase activity
